Gene set: peroxisome
Organism: Homo sapiens
Source: Harmonizome dataset GeneRIF Biological Term Annotations
Set type: biological term
Association: gene-biological term associations from literature-supported statements describing functions of genes
Measurement: association by literature curation
A small organelle enclosed by a single membrane, and found in most eukaryotic cells. Contains peroxidases and other enzymes involved in a variety of metabolic processes including free radical detoxification, lipid catabolism and biosynthesis, and hydrogen peroxide metabolism. (Gene Ontology, GO_0005777)

Genes (137):
- ABCD1 (ATP binding cassette subfamily D member 1)
- ABCD3 (ATP binding cassette subfamily D member 3)
- ACTN4 (actinin alpha 4)
- ADIPOR1 (adiponectin receptor 1)
- ADIPOR2 (adiponectin receptor 2)
- ADRB3 (adrenoceptor beta 3)
- AKT1 (AKT serine/threonine kinase 1)
- ALOX15 (arachidonate 15-lipoxygenase)
- ALOX15B (arachidonate 15-lipoxygenase type B)
- APOA5 (apolipoprotein A5)
- APOE (apolipoprotein E)
- APOM (apolipoprotein M)
- BAAT (bile acid-CoA:amino acid N-acyltransferase)
- BCO1 (beta-carotene oxygenase 1)
- CA9 (carbonic anhydrase 9)
- CAV1 (caveolin 1)
- CD36 (CD36 molecule (CD36 blood group))
- CDH13 (cadherin 13)
- CEBPB (CCAAT enhancer binding protein beta)
- CIITA (class II major histocompatibility complex transactivator)
- CLEC7A (C-type lectin domain containing 7A)
- CPT1B (carnitine palmitoyltransferase 1B)
- CPT2 (carnitine palmitoyltransferase 2)
- CTNNB1 (catenin beta 1)
- CTSL (cathepsin L)
- CYBB (cytochrome b-245 beta chain)
- CYP1A1 (cytochrome P450 family 1 subfamily A member 1)
- CYP4A11 (cytochrome P450 family 4 subfamily A member 11)
- DCTN2 (dynactin subunit 2)
- DDIT3 (DNA damage inducible transcript 3)
- DNM1L (dynamin 1L)
- EGFR (epidermal growth factor receptor)
- ESR1 (estrogen receptor 1)
- ESRRA (estrogen related receptor alpha)
- ESRRG (estrogen related receptor gamma)
- FABP5 (fatty acid binding protein 5)
- FADS3 (fatty acid desaturase 3)
- FIS1 (fission, mitochondrial 1)
- FNDC5 (fibronectin type III domain containing 5)
- FOXO1 (forkhead box O1)
- FOXO3 (forkhead box O3)
- FZD9 (frizzled class receptor 9)
- GCGR (glucagon receptor)
- GSTK1 (glutathione S-transferase kappa 1)
- HDAC3 (histone deacetylase 3)
- HIF1A (hypoxia inducible factor 1 subunit alpha)
- HMOX1 (heme oxygenase 1)
- HSPA4 (heat shock protein family A (Hsp70) member 4)
- IDI2 (isopentenyl-diphosphate delta isomerase 2)
- IGFBP1 (insulin like growth factor binding protein 1)
- IL1RN (interleukin 1 receptor antagonist)
- IL6 (interleukin 6)
- INS (insulin)
- IRS1 (insulin receptor substrate 1)
- JUN (Jun proto-oncogene, AP-1 transcription factor subunit)
- LCOR (ligand dependent nuclear receptor corepressor)
- LDLR (low density lipoprotein receptor)
- LEP (leptin)
- LIPC (lipase C, hepatic type)
- LPIN1 (lipin 1)
- LPL (lipoprotein lipase)
- MBL2 (mannose binding lectin 2)
- MCM4 (minichromosome maintenance complex component 4)
- MEF2A (myocyte enhancer factor 2A)
- MEF2B (myocyte enhancer factor 2B)
- MEF2C (myocyte enhancer factor 2C)
- MFN2 (mitofusin 2)
- MIR615 (microRNA 615)
- MMP9 (matrix metallopeptidase 9)
- MPO (myeloperoxidase)
- NCOR1 (nuclear receptor corepressor 1)
- NOS2 (nitric oxide synthase 2)
- NOX4 (NADPH oxidase 4)
- NR1H3 (nuclear receptor subfamily 1 group H member 3)
- NR1I3 (nuclear receptor subfamily 1 group I member 3)
- NRG1 (neuregulin 1)
- OPA3 (outer mitochondrial membrane lipid metabolism regulator OPA3)
- PEX1 (peroxisomal biogenesis factor 1)
- PEX10 (peroxisomal biogenesis factor 10)
- PEX11A (peroxisomal biogenesis factor 11 alpha)
- PEX11B (peroxisomal biogenesis factor 11 beta)
- PEX11G (peroxisomal biogenesis factor 11 gamma)
- PEX14 (peroxisomal biogenesis factor 14)
- PEX16 (peroxisomal biogenesis factor 16)
- PEX19 (peroxisomal biogenesis factor 19)
- PEX2 (peroxisomal biogenesis factor 2)
- PEX26 (peroxisomal biogenesis factor 26)
- PEX3 (peroxisomal biogenesis factor 3)
- PEX5 (peroxisomal biogenesis factor 5)
- PEX6 (peroxisomal biogenesis factor 6)
- PLA2G4A (phospholipase A2 group IVA)
- PLIN1 (perilipin 1)
- PLIN2 (perilipin 2)
- PPARA (peroxisome proliferator activated receptor alpha)
- PPARD (peroxisome proliferator activated receptor delta)
- PPARG (peroxisome proliferator activated receptor gamma)
- PPARGC1A (PPARG coactivator 1 alpha)
- PPARGC1B (PPARG coactivator 1 beta)
- PRKAA1 (protein kinase AMP-activated catalytic subunit alpha 1)
- PTEN (phosphatase and tensin homolog)
- PTGDR2 (prostaglandin D2 receptor 2)
- PTGS2 (prostaglandin-endoperoxide synthase 2)
- PTK2B (protein tyrosine kinase 2 beta)
- RARA (retinoic acid receptor alpha)
- RETN (resistin)
- RXRG (retinoid X receptor gamma)
- SCARB1 (scavenger receptor class B member 1)
- SEMA6B (semaphorin 6B)
- SERPINA6 (serpin family A member 6)
- SERPINE1 (serpin family E member 1)
- SIRT1 (sirtuin 1)
- SLC22A5 (solute carrier family 22 member 5)
- SLC25A20 (solute carrier family 25 member 20)
- SLC2A4 (solute carrier family 2 member 4)
- SLC9A1 (solute carrier family 9 member A1)
- SLC9A3 (solute carrier family 9 member A3)
- SMAD3 (SMAD family member 3)
- SOD2 (superoxide dismutase 2)
- SRXN1 (sulfiredoxin 1)
- SSPN (sarcospan)
- SUMO1 (small ubiquitin like modifier 1)
- TACR1 (tachykinin receptor 1)
- TGFB1 (transforming growth factor beta 1)
- TGM2 (transglutaminase 2)
- TNF (tumor necrosis factor)
- TNFRSF11B (TNF receptor superfamily member 11b)
- TOP2A (DNA topoisomerase II alpha)
- TP63 (tumor protein p63)
- TPP1 (tripeptidyl peptidase 1)
- UCP1 (uncoupling protein 1)
- UGT1A9 (UDP glucuronosyltransferase family 1 member A9)
- UHRF1 (ubiquitin like with PHD and ring finger domains 1)
- URGCP (upregulator of cell proliferation)
- VCP (valosin containing protein)
- VDR (vitamin D receptor)
- VEGFA (vascular endothelial growth factor A)
- WNT7A (Wnt family member 7A)
